# mannan endo-1,6-alpha-mannosidase activity

Organism: Aspergillus nidulans FGSC A4
Source: Gene Ontology annotations
Aspect: molecular function
Evidence codes: IEA electronic annotation

Catalysis of the random hydrolysis of (1->6)-alpha-D-mannosidic linkages in unbranched (1->6)-mannans.

Genes annotated directly: enables, IEA (5):
- ANIA_00383 (putative mannan endo-1,6-alpha-mannosidase dfgE)
- ANIA_00393 (putative mannan endo-1,6-alpha-mannosidase dfgC)
- ANIA_03049 (putative mannan endo-1,6-alpha-mannosidase dfgD)
- ANIA_08421 (putative mannan endo-1,6-alpha-mannosidase dfgB)
- ANIA_10345 (glycoside hydrolase family 76 protein)

Identifier: GO:0008496
Synonyms: endo-alpha-D-mannosidase activity
Parent terms: is a alpha-mannosidase activity
